microRNA set: transport vesicle (GO:0030133)
Species: Homo sapiens
Database: miEAA, GO Annotations indirect mature

microRNAs (1215):
hsa-let-7a-3p, hsa-let-7a-5p, hsa-let-7b-3p, hsa-let-7b-5p, hsa-let-7c-5p, hsa-let-7d-5p, hsa-let-7e-5p, hsa-let-7f-1-3p, hsa-let-7f-2-3p, hsa-let-7f-5p, hsa-let-7g-5p, hsa-let-7i-5p, hsa-miR-1-3p, hsa-miR-100-5p, hsa-miR-101-3p, hsa-miR-101-5p, hsa-miR-103a-3p, hsa-miR-105-3p, hsa-miR-105-5p, hsa-miR-106a-3p, hsa-miR-106a-5p, hsa-miR-106b-3p, hsa-miR-106b-5p, hsa-miR-107, hsa-miR-10a-3p,
hsa-miR-10a-5p, hsa-miR-1178-3p, hsa-miR-1178-5p, hsa-miR-1180-5p, hsa-miR-1183, hsa-miR-1184, hsa-miR-1185-1-3p, hsa-miR-1185-2-3p, hsa-miR-1185-5p, hsa-miR-1193, hsa-miR-1200, hsa-miR-1203, hsa-miR-1205, hsa-miR-1206, hsa-miR-1207-5p, hsa-miR-122-5p, hsa-miR-1224-3p, hsa-miR-1225-3p, hsa-miR-1227-5p, hsa-miR-122b-5p, hsa-miR-1231, hsa-miR-1233-3p, hsa-miR-1233-5p, hsa-miR-1234-3p, hsa-miR-1237-3p,
hsa-miR-1238-3p, hsa-miR-124-3p, hsa-miR-1245b-3p, hsa-miR-1245b-5p, hsa-miR-1247-3p, hsa-miR-1248, hsa-miR-1249-5p, hsa-miR-1252-5p, hsa-miR-125a-3p, hsa-miR-125a-5p, hsa-miR-125b-5p, hsa-miR-1260a, hsa-miR-1260b, hsa-miR-1262, hsa-miR-1266-5p, hsa-miR-1267, hsa-miR-1268a, hsa-miR-1268b, hsa-miR-127-5p, hsa-miR-1271-5p, hsa-miR-1273c, hsa-miR-1273h-5p, hsa-miR-1277-5p, hsa-miR-1279, hsa-miR-128-1-5p,
hsa-miR-128-2-5p, hsa-miR-128-3p, hsa-miR-1281, hsa-miR-1285-3p, hsa-miR-1286, hsa-miR-1288-5p, hsa-miR-1289, hsa-miR-129-5p, hsa-miR-1292-3p, hsa-miR-1294, hsa-miR-1295b-3p, hsa-miR-1296-3p, hsa-miR-1296-5p, hsa-miR-1297, hsa-miR-1298-5p, hsa-miR-1299, hsa-miR-1301-3p, hsa-miR-1302, hsa-miR-1303, hsa-miR-1304-3p, hsa-miR-1304-5p, hsa-miR-1305, hsa-miR-1307-3p, hsa-miR-130a-3p, hsa-miR-130a-5p,
hsa-miR-130b-3p, hsa-miR-130b-5p, hsa-miR-132-3p, hsa-miR-132-5p, hsa-miR-134-3p, hsa-miR-134-5p, hsa-miR-1343-5p, hsa-miR-136-5p, hsa-miR-138-1-3p, hsa-miR-139-5p, hsa-miR-140-3p, hsa-miR-140-5p, hsa-miR-141-5p, hsa-miR-142-3p, hsa-miR-142-5p, hsa-miR-143-5p, hsa-miR-144-3p, hsa-miR-1468-3p, hsa-miR-146a-5p, hsa-miR-146b-5p, hsa-miR-147a, hsa-miR-147b-3p, hsa-miR-148a-3p, hsa-miR-148a-5p, hsa-miR-148b-3p,
hsa-miR-149-3p, hsa-miR-149-5p, hsa-miR-150-3p, hsa-miR-150-5p, hsa-miR-151a-3p, hsa-miR-152-3p, hsa-miR-152-5p, hsa-miR-153-3p, hsa-miR-1539, hsa-miR-154-5p, hsa-miR-155-5p, hsa-miR-15a-5p, hsa-miR-15b-3p, hsa-miR-15b-5p, hsa-miR-16-1-3p, hsa-miR-16-5p, hsa-miR-17-3p, hsa-miR-17-5p, hsa-miR-181b-5p, hsa-miR-182-3p, hsa-miR-1825, hsa-miR-1827, hsa-miR-183-3p, hsa-miR-183-5p, hsa-miR-185-3p,
hsa-miR-185-5p, hsa-miR-186-3p, hsa-miR-186-5p, hsa-miR-188-3p, hsa-miR-18a-3p, hsa-miR-1909-3p, hsa-miR-190a-3p, hsa-miR-191-3p, hsa-miR-1910-3p, hsa-miR-1914-3p, hsa-miR-1915-3p, hsa-miR-192-3p, hsa-miR-192-5p, hsa-miR-193a-5p, hsa-miR-193b-3p, hsa-miR-193b-5p, hsa-miR-195-5p, hsa-miR-197-3p, hsa-miR-1972, hsa-miR-1976, hsa-miR-198, hsa-miR-199a-3p, hsa-miR-199a-5p, hsa-miR-199b-3p, hsa-miR-19a-3p,
hsa-miR-19a-5p, hsa-miR-19b-1-5p, hsa-miR-19b-2-5p, hsa-miR-19b-3p, hsa-miR-200b-3p, hsa-miR-200c-3p, hsa-miR-200c-5p, hsa-miR-202-3p, hsa-miR-203a-5p, hsa-miR-203b-3p, hsa-miR-204-3p, hsa-miR-204-5p, hsa-miR-2052, hsa-miR-2054, hsa-miR-20a-5p, hsa-miR-20b-3p, hsa-miR-20b-5p, hsa-miR-21-5p, hsa-miR-210-3p, hsa-miR-211-5p, hsa-miR-2110, hsa-miR-2113, hsa-miR-2114-3p, hsa-miR-2114-5p, hsa-miR-214-3p,
hsa-miR-214-5p, hsa-miR-215-3p, hsa-miR-215-5p, hsa-miR-216a-3p, hsa-miR-216a-5p, hsa-miR-218-2-3p, hsa-miR-218-5p, hsa-miR-219a-1-3p, hsa-miR-219a-2-3p, hsa-miR-219b-3p, hsa-miR-22-5p, hsa-miR-221-3p, hsa-miR-222-3p, hsa-miR-222-5p, hsa-miR-223-5p, hsa-miR-224-3p, hsa-miR-224-5p, hsa-miR-2276-3p, hsa-miR-2278, hsa-miR-2355-3p, hsa-miR-2355-5p, hsa-miR-2392, hsa-miR-23a-3p, hsa-miR-23b-3p, hsa-miR-23c,
hsa-miR-24-3p, hsa-miR-2467-3p, hsa-miR-2681-3p, hsa-miR-2682-5p, hsa-miR-26a-1-3p, hsa-miR-26a-2-3p, hsa-miR-26a-5p, hsa-miR-26b-5p, hsa-miR-27a-3p, hsa-miR-27b-3p, hsa-miR-28-3p, hsa-miR-28-5p, hsa-miR-296-3p, hsa-miR-297, hsa-miR-298, hsa-miR-299-5p, hsa-miR-29a-5p, hsa-miR-29b-1-5p, hsa-miR-29b-2-5p, hsa-miR-300, hsa-miR-301a-3p, hsa-miR-301b-3p, hsa-miR-302a-3p, hsa-miR-302a-5p, hsa-miR-302b-3p,
hsa-miR-302b-5p, hsa-miR-302c-3p, hsa-miR-302d-3p, hsa-miR-302d-5p, hsa-miR-302e, hsa-miR-302f, hsa-miR-3064-3p, hsa-miR-3064-5p, hsa-miR-30a-3p, hsa-miR-30a-5p, hsa-miR-30b-3p, hsa-miR-30b-5p, hsa-miR-30c-1-3p, hsa-miR-30c-2-3p, hsa-miR-30c-5p, hsa-miR-30d-3p, hsa-miR-30d-5p, hsa-miR-30e-3p, hsa-miR-30e-5p, hsa-miR-31-5p, hsa-miR-3118, hsa-miR-3120-3p, hsa-miR-3122, hsa-miR-3123, hsa-miR-3125,
hsa-miR-3126-5p, hsa-miR-3127-3p, hsa-miR-3127-5p, hsa-miR-3129-5p, hsa-miR-3130-3p, hsa-miR-3130-5p, hsa-miR-3133, hsa-miR-3135b, hsa-miR-3139, hsa-miR-3140-3p, hsa-miR-3140-5p, hsa-miR-3141, hsa-miR-3142, hsa-miR-3144-3p, hsa-miR-3146, hsa-miR-3147, hsa-miR-3148, hsa-miR-3150a-3p, hsa-miR-3151-5p, hsa-miR-3153, hsa-miR-3156-3p, hsa-miR-3158-5p, hsa-miR-3159, hsa-miR-3161, hsa-miR-3163,
hsa-miR-3166, hsa-miR-3167, hsa-miR-3170, hsa-miR-3171, hsa-miR-3173-3p, hsa-miR-3175, hsa-miR-3176, hsa-miR-3180-5p, hsa-miR-3182, hsa-miR-3184-3p, hsa-miR-3185, hsa-miR-3187-3p, hsa-miR-3187-5p, hsa-miR-3189-5p, hsa-miR-3190-3p, hsa-miR-3190-5p, hsa-miR-3192-5p, hsa-miR-3194-3p, hsa-miR-3197, hsa-miR-3198, hsa-miR-3199, hsa-miR-3200-3p, hsa-miR-3202, hsa-miR-320a-3p, hsa-miR-323a-5p,
hsa-miR-324-3p, hsa-miR-324-5p, hsa-miR-329-3p, hsa-miR-331-3p, hsa-miR-335-3p, hsa-miR-335-5p, hsa-miR-33a-5p, hsa-miR-33b-5p, hsa-miR-340-5p, hsa-miR-342-3p, hsa-miR-342-5p, hsa-miR-345-5p, hsa-miR-34a-5p, hsa-miR-34b-3p, hsa-miR-34b-5p, hsa-miR-34c-3p, hsa-miR-34c-5p, hsa-miR-3529-5p, hsa-miR-3605-5p, hsa-miR-3609, hsa-miR-361-5p, hsa-miR-3612, hsa-miR-3613-3p, hsa-miR-3614-5p, hsa-miR-3617-3p,
hsa-miR-3619-5p, hsa-miR-362-3p, hsa-miR-3620-3p, hsa-miR-3622a-3p, hsa-miR-3646, hsa-miR-3648, hsa-miR-3652, hsa-miR-3658, hsa-miR-3659, hsa-miR-365a-3p, hsa-miR-365a-5p, hsa-miR-365b-3p, hsa-miR-365b-5p, hsa-miR-3661, hsa-miR-3662, hsa-miR-3663-3p, hsa-miR-3663-5p, hsa-miR-3664-3p, hsa-miR-3664-5p, hsa-miR-3665, hsa-miR-3666, hsa-miR-367-5p, hsa-miR-3672, hsa-miR-3675-3p, hsa-miR-3679-3p,
hsa-miR-3679-5p, hsa-miR-3680-3p, hsa-miR-3681-3p, hsa-miR-3683, hsa-miR-3688-3p, hsa-miR-3689a-3p, hsa-miR-3689b-3p, hsa-miR-3689c, hsa-miR-3689d, hsa-miR-3692-3p, hsa-miR-370-3p, hsa-miR-370-5p, hsa-miR-3714, hsa-miR-372-3p, hsa-miR-373-3p, hsa-miR-375-3p, hsa-miR-376a-3p, hsa-miR-376a-5p, hsa-miR-376b-3p, hsa-miR-376c-3p, hsa-miR-377-3p, hsa-miR-377-5p, hsa-miR-378a-3p, hsa-miR-378a-5p, hsa-miR-379-5p,
hsa-miR-381-3p, hsa-miR-381-5p, hsa-miR-382-3p, hsa-miR-382-5p, hsa-miR-383-3p, hsa-miR-383-5p, hsa-miR-3907, hsa-miR-3909, hsa-miR-3910, hsa-miR-3912-3p, hsa-miR-3912-5p, hsa-miR-3913-5p, hsa-miR-3914, hsa-miR-3916, hsa-miR-3918, hsa-miR-3919, hsa-miR-3920, hsa-miR-3922-5p, hsa-miR-3925-5p, hsa-miR-3926, hsa-miR-3927-3p, hsa-miR-3929, hsa-miR-3934-3p, hsa-miR-3934-5p, hsa-miR-3935,
hsa-miR-3937, hsa-miR-3938, hsa-miR-3940-3p, hsa-miR-3940-5p, hsa-miR-3942-3p, hsa-miR-3943, hsa-miR-3944-5p, hsa-miR-3973, hsa-miR-3976, hsa-miR-3977, hsa-miR-3978, hsa-miR-410-3p, hsa-miR-411-5p, hsa-miR-412-3p, hsa-miR-421, hsa-miR-423-3p, hsa-miR-423-5p, hsa-miR-424-5p, hsa-miR-425-5p, hsa-miR-4251, hsa-miR-4252, hsa-miR-4256, hsa-miR-4257, hsa-miR-4259, hsa-miR-4260,
hsa-miR-4265, hsa-miR-4266, hsa-miR-4271, hsa-miR-4272, hsa-miR-4278, hsa-miR-4279, hsa-miR-4282, hsa-miR-4283, hsa-miR-4284, hsa-miR-4286, hsa-miR-4287, hsa-miR-429, hsa-miR-4291, hsa-miR-4294, hsa-miR-4295, hsa-miR-4296, hsa-miR-4298, hsa-miR-4300, hsa-miR-4303, hsa-miR-4306, hsa-miR-4308, hsa-miR-4309, hsa-miR-4310, hsa-miR-4311, hsa-miR-4314,
hsa-miR-4315, hsa-miR-4316, hsa-miR-4319, hsa-miR-432-3p, hsa-miR-432-5p, hsa-miR-4322, hsa-miR-4324, hsa-miR-4328, hsa-miR-4329, hsa-miR-433-3p, hsa-miR-4330, hsa-miR-4421, hsa-miR-4423-5p, hsa-miR-4425, hsa-miR-4426, hsa-miR-4427, hsa-miR-4428, hsa-miR-4430, hsa-miR-4432, hsa-miR-4433a-3p, hsa-miR-4434, hsa-miR-4435, hsa-miR-4436b-3p, hsa-miR-4446-3p, hsa-miR-4446-5p,
hsa-miR-4447, hsa-miR-4452, hsa-miR-4455, hsa-miR-4457, hsa-miR-4458, hsa-miR-4465, hsa-miR-4468, hsa-miR-4471, hsa-miR-4472, hsa-miR-4474-3p, hsa-miR-4476, hsa-miR-4477a, hsa-miR-4477b, hsa-miR-4478, hsa-miR-4480, hsa-miR-4482-3p, hsa-miR-4482-5p, hsa-miR-4485-5p, hsa-miR-4489, hsa-miR-4497, hsa-miR-449a, hsa-miR-449b-3p, hsa-miR-449b-5p, hsa-miR-449c-5p, hsa-miR-4500,
hsa-miR-4501, hsa-miR-4505, hsa-miR-4507, hsa-miR-4509, hsa-miR-450a-1-3p, hsa-miR-450a-2-3p, hsa-miR-450b-3p, hsa-miR-450b-5p, hsa-miR-4510, hsa-miR-4512, hsa-miR-4514, hsa-miR-4516, hsa-miR-4517, hsa-miR-4518, hsa-miR-451a, hsa-miR-452-3p, hsa-miR-452-5p, hsa-miR-4524a-3p, hsa-miR-4524b-3p, hsa-miR-4527, hsa-miR-4531, hsa-miR-4533, hsa-miR-4537, hsa-miR-454-3p, hsa-miR-455-3p,
hsa-miR-4632-5p, hsa-miR-4634, hsa-miR-4635, hsa-miR-4638-5p, hsa-miR-4639-3p, hsa-miR-4640-5p, hsa-miR-4643, hsa-miR-4644, hsa-miR-4645-3p, hsa-miR-4645-5p, hsa-miR-4646-5p, hsa-miR-4647, hsa-miR-4648, hsa-miR-4649-3p, hsa-miR-4650-5p, hsa-miR-4651, hsa-miR-4656, hsa-miR-4658, hsa-miR-4659a-3p, hsa-miR-4659b-3p, hsa-miR-466, hsa-miR-4661-3p, hsa-miR-4662a-5p, hsa-miR-4662b, hsa-miR-4664-5p,
hsa-miR-4666a-3p, hsa-miR-4668-5p, hsa-miR-4670-3p, hsa-miR-4671-3p, hsa-miR-4673, hsa-miR-4676-3p, hsa-miR-4676-5p, hsa-miR-4677-3p, hsa-miR-4678, hsa-miR-4679, hsa-miR-4680-3p, hsa-miR-4680-5p, hsa-miR-4682, hsa-miR-4684-5p, hsa-miR-4685-3p, hsa-miR-4685-5p, hsa-miR-4687-3p, hsa-miR-4688, hsa-miR-4690-5p, hsa-miR-4692, hsa-miR-4694-3p, hsa-miR-4695-3p, hsa-miR-4695-5p, hsa-miR-4698, hsa-miR-4699-3p,
hsa-miR-4700-3p, hsa-miR-4701-3p, hsa-miR-4701-5p, hsa-miR-4703-3p, hsa-miR-4706, hsa-miR-4707-3p, hsa-miR-4709-3p, hsa-miR-4709-5p, hsa-miR-4710, hsa-miR-4711-3p, hsa-miR-4711-5p, hsa-miR-4712-3p, hsa-miR-4713-3p, hsa-miR-4715-5p, hsa-miR-4716-3p, hsa-miR-4716-5p, hsa-miR-4717-3p, hsa-miR-4719, hsa-miR-4720-3p, hsa-miR-4722-3p, hsa-miR-4722-5p, hsa-miR-4723-5p, hsa-miR-4724-5p, hsa-miR-4725-3p, hsa-miR-4725-5p,
hsa-miR-4726-3p, hsa-miR-4726-5p, hsa-miR-4727-5p, hsa-miR-4728-5p, hsa-miR-4731-3p, hsa-miR-4731-5p, hsa-miR-4733-3p, hsa-miR-4733-5p, hsa-miR-4736, hsa-miR-4742-3p, hsa-miR-4742-5p, hsa-miR-4744, hsa-miR-4746-3p, hsa-miR-4747-3p, hsa-miR-4747-5p, hsa-miR-4749-5p, hsa-miR-4750-3p, hsa-miR-4752, hsa-miR-4753-3p, hsa-miR-4755-3p, hsa-miR-4756-3p, hsa-miR-4760-3p, hsa-miR-4763-3p, hsa-miR-4764-5p, hsa-miR-4766-5p,
hsa-miR-4768-3p, hsa-miR-4768-5p, hsa-miR-4769-3p, hsa-miR-4772-3p, hsa-miR-4775, hsa-miR-4776-3p, hsa-miR-4778-3p, hsa-miR-4778-5p, hsa-miR-4779, hsa-miR-4781-3p, hsa-miR-4782-5p, hsa-miR-4786-5p, hsa-miR-4789-3p, hsa-miR-4789-5p, hsa-miR-4793-3p, hsa-miR-4795-3p, hsa-miR-4796-3p, hsa-miR-4797-5p, hsa-miR-4799-5p, hsa-miR-4801, hsa-miR-4802-3p, hsa-miR-4802-5p, hsa-miR-4803, hsa-miR-4804-3p, hsa-miR-483-3p,
hsa-miR-483-5p, hsa-miR-484, hsa-miR-485-3p, hsa-miR-485-5p, hsa-miR-486-3p, hsa-miR-487a-5p, hsa-miR-487b-5p, hsa-miR-488-5p, hsa-miR-491-5p, hsa-miR-493-3p, hsa-miR-495-5p, hsa-miR-497-5p, hsa-miR-498-5p, hsa-miR-4999-3p, hsa-miR-499a-5p, hsa-miR-5000-5p, hsa-miR-5001-3p, hsa-miR-5002-5p, hsa-miR-5003-3p, hsa-miR-5008-5p, hsa-miR-5009-3p, hsa-miR-500a-3p, hsa-miR-500a-5p, hsa-miR-500b-3p, hsa-miR-5010-3p,
hsa-miR-5011-5p, hsa-miR-502-5p, hsa-miR-504-3p, hsa-miR-504-5p, hsa-miR-5047, hsa-miR-506-3p, hsa-miR-507, hsa-miR-508-5p, hsa-miR-5087, hsa-miR-5088-3p, hsa-miR-5089-5p, hsa-miR-5093, hsa-miR-510-3p, hsa-miR-5100, hsa-miR-511-3p, hsa-miR-512-3p, hsa-miR-513a-5p, hsa-miR-513b-3p, hsa-miR-513c-5p, hsa-miR-514b-5p, hsa-miR-515-5p, hsa-miR-516b-5p, hsa-miR-5186, hsa-miR-5189-3p, hsa-miR-5189-5p,
hsa-miR-518a-5p, hsa-miR-5194, hsa-miR-5196-5p, hsa-miR-5197-3p, hsa-miR-519a-3p, hsa-miR-519b-3p, hsa-miR-519c-3p, hsa-miR-519d-3p, hsa-miR-519e-5p, hsa-miR-520a-3p, hsa-miR-520a-5p, hsa-miR-520b-3p, hsa-miR-520c-3p, hsa-miR-520d-3p, hsa-miR-520d-5p, hsa-miR-520e-3p, hsa-miR-520f-5p, hsa-miR-520g-3p, hsa-miR-520h, hsa-miR-522-3p, hsa-miR-524-5p, hsa-miR-525-5p, hsa-miR-526b-3p, hsa-miR-527, hsa-miR-532-3p,
hsa-miR-532-5p, hsa-miR-539-3p, hsa-miR-539-5p, hsa-miR-542-3p, hsa-miR-544a, hsa-miR-545-5p, hsa-miR-548ac, hsa-miR-548ad-3p, hsa-miR-548ae-3p, hsa-miR-548ah-3p, hsa-miR-548ah-5p, hsa-miR-548aj-3p, hsa-miR-548aj-5p, hsa-miR-548am-3p, hsa-miR-548aq-3p, hsa-miR-548as-3p, hsa-miR-548au-3p, hsa-miR-548aw, hsa-miR-548az-5p, hsa-miR-548bb-3p, hsa-miR-548c-3p, hsa-miR-548d-3p, hsa-miR-548f-5p, hsa-miR-548g-5p, hsa-miR-548h-3p,
hsa-miR-548j-3p, hsa-miR-548l, hsa-miR-548m, hsa-miR-548n, hsa-miR-548p, hsa-miR-548s, hsa-miR-548t-5p, hsa-miR-548u, hsa-miR-548v, hsa-miR-548x-3p, hsa-miR-548x-5p, hsa-miR-548z, hsa-miR-549a-3p, hsa-miR-550a-3p, hsa-miR-551b-5p, hsa-miR-552-3p, hsa-miR-556-3p, hsa-miR-557, hsa-miR-5571-5p, hsa-miR-5572, hsa-miR-5579-5p, hsa-miR-5582-3p, hsa-miR-5582-5p, hsa-miR-5584-3p, hsa-miR-5584-5p,
hsa-miR-5585-3p, hsa-miR-5586-3p, hsa-miR-5588-3p, hsa-miR-5589-5p, hsa-miR-5590-3p, hsa-miR-5591-5p, hsa-miR-561-3p, hsa-miR-561-5p, hsa-miR-562, hsa-miR-564, hsa-miR-567, hsa-miR-5680, hsa-miR-5681a, hsa-miR-5683, hsa-miR-5689, hsa-miR-569, hsa-miR-5692a, hsa-miR-5693, hsa-miR-5694, hsa-miR-5696, hsa-miR-5697, hsa-miR-5698, hsa-miR-5699-3p, hsa-miR-570-3p, hsa-miR-5700,
hsa-miR-5701, hsa-miR-5703, hsa-miR-5706, hsa-miR-571, hsa-miR-574-5p, hsa-miR-575, hsa-miR-576-3p, hsa-miR-5787, hsa-miR-579-3p, hsa-miR-582-3p, hsa-miR-582-5p, hsa-miR-588, hsa-miR-589-3p, hsa-miR-589-5p, hsa-miR-590-3p, hsa-miR-591, hsa-miR-592, hsa-miR-593-5p, hsa-miR-597-3p, hsa-miR-597-5p, hsa-miR-599, hsa-miR-600, hsa-miR-601, hsa-miR-604, hsa-miR-605-3p,
hsa-miR-6074, hsa-miR-6077, hsa-miR-6078, hsa-miR-6079, hsa-miR-608, hsa-miR-6081, hsa-miR-6084, hsa-miR-6086, hsa-miR-6089, hsa-miR-6090, hsa-miR-610, hsa-miR-612, hsa-miR-6124, hsa-miR-6127, hsa-miR-6128, hsa-miR-6129, hsa-miR-6130, hsa-miR-6131, hsa-miR-6133, hsa-miR-6134, hsa-miR-614, hsa-miR-615-3p, hsa-miR-6165, hsa-miR-619-5p, hsa-miR-624-5p,
hsa-miR-627-3p, hsa-miR-627-5p, hsa-miR-631, hsa-miR-633, hsa-miR-636, hsa-miR-637, hsa-miR-638, hsa-miR-640, hsa-miR-642a-3p, hsa-miR-642a-5p, hsa-miR-642b-3p, hsa-miR-645, hsa-miR-646, hsa-miR-647, hsa-miR-648, hsa-miR-649, hsa-miR-6499-3p, hsa-miR-650, hsa-miR-6500-3p, hsa-miR-6501-3p, hsa-miR-6501-5p, hsa-miR-6502-3p, hsa-miR-6503-5p, hsa-miR-6504-3p, hsa-miR-6504-5p,
hsa-miR-6505-5p, hsa-miR-6506-5p, hsa-miR-6507-3p, hsa-miR-6508-3p, hsa-miR-6508-5p, hsa-miR-651-3p, hsa-miR-651-5p, hsa-miR-6510-5p, hsa-miR-6511a-3p, hsa-miR-6511a-5p, hsa-miR-6511b-3p, hsa-miR-6511b-5p, hsa-miR-6512-3p, hsa-miR-6513-3p, hsa-miR-6513-5p, hsa-miR-6514-3p, hsa-miR-6515-3p, hsa-miR-6516-3p, hsa-miR-6516-5p, hsa-miR-652-3p, hsa-miR-656-3p, hsa-miR-657, hsa-miR-659-3p, hsa-miR-660-3p, hsa-miR-661,
hsa-miR-663b, hsa-miR-664a-3p, hsa-miR-664b-3p, hsa-miR-664b-5p, hsa-miR-665, hsa-miR-670-3p, hsa-miR-671-5p, hsa-miR-6715a-3p, hsa-miR-6715b-3p, hsa-miR-6716-5p, hsa-miR-6720-5p, hsa-miR-6721-5p, hsa-miR-6722-3p, hsa-miR-6726-5p, hsa-miR-6727-3p, hsa-miR-6728-5p, hsa-miR-6731-3p, hsa-miR-6731-5p, hsa-miR-6732-5p, hsa-miR-6733-5p, hsa-miR-6735-3p, hsa-miR-6735-5p, hsa-miR-6736-3p, hsa-miR-6736-5p, hsa-miR-6737-5p,
hsa-miR-6738-3p, hsa-miR-6738-5p, hsa-miR-6739-5p, hsa-miR-6741-3p, hsa-miR-6742-5p, hsa-miR-6743-5p, hsa-miR-6746-5p, hsa-miR-6747-3p, hsa-miR-6747-5p, hsa-miR-6748-5p, hsa-miR-675-3p, hsa-miR-6750-3p, hsa-miR-6750-5p, hsa-miR-6751-5p, hsa-miR-6752-5p, hsa-miR-6753-3p, hsa-miR-6756-3p, hsa-miR-6756-5p, hsa-miR-6757-3p, hsa-miR-6757-5p, hsa-miR-6758-5p, hsa-miR-6759-5p, hsa-miR-676-3p, hsa-miR-6760-5p, hsa-miR-6761-5p,
hsa-miR-6762-3p, hsa-miR-6762-5p, hsa-miR-6763-5p, hsa-miR-6764-5p, hsa-miR-6765-5p, hsa-miR-6766-5p, hsa-miR-6768-3p, hsa-miR-6768-5p, hsa-miR-6771-3p, hsa-miR-6771-5p, hsa-miR-6773-3p, hsa-miR-6776-5p, hsa-miR-6777-3p, hsa-miR-6777-5p, hsa-miR-6778-3p, hsa-miR-6778-5p, hsa-miR-6779-5p, hsa-miR-6780a-3p, hsa-miR-6780a-5p, hsa-miR-6780b-5p, hsa-miR-6782-5p, hsa-miR-6783-5p, hsa-miR-6784-3p, hsa-miR-6785-5p, hsa-miR-6787-3p,
hsa-miR-6788-5p, hsa-miR-6790-3p, hsa-miR-6790-5p, hsa-miR-6791-3p, hsa-miR-6793-3p, hsa-miR-6793-5p, hsa-miR-6794-5p, hsa-miR-6795-3p, hsa-miR-6796-3p, hsa-miR-6796-5p, hsa-miR-6797-5p, hsa-miR-6798-5p, hsa-miR-6799-5p, hsa-miR-6800-5p, hsa-miR-6802-3p, hsa-miR-6802-5p, hsa-miR-6803-5p, hsa-miR-6804-5p, hsa-miR-6805-5p, hsa-miR-6806-5p, hsa-miR-6807-5p, hsa-miR-6808-5p, hsa-miR-6809-3p, hsa-miR-6810-5p, hsa-miR-6811-3p,
hsa-miR-6811-5p, hsa-miR-6812-3p, hsa-miR-6812-5p, hsa-miR-6813-3p, hsa-miR-6814-5p, hsa-miR-6815-5p, hsa-miR-6817-5p, hsa-miR-6818-5p, hsa-miR-6819-5p, hsa-miR-6821-3p, hsa-miR-6822-5p, hsa-miR-6823-3p, hsa-miR-6824-5p, hsa-miR-6825-5p, hsa-miR-6826-3p, hsa-miR-6827-5p, hsa-miR-6828-5p, hsa-miR-6829-3p, hsa-miR-6830-5p, hsa-miR-6831-3p, hsa-miR-6831-5p, hsa-miR-6832-3p, hsa-miR-6832-5p, hsa-miR-6833-3p, hsa-miR-6833-5p,
hsa-miR-6835-5p, hsa-miR-6836-3p, hsa-miR-6837-5p, hsa-miR-6838-5p, hsa-miR-6840-3p, hsa-miR-6842-3p, hsa-miR-6842-5p, hsa-miR-6843-3p, hsa-miR-6844, hsa-miR-6845-3p, hsa-miR-6845-5p, hsa-miR-6846-5p, hsa-miR-6847-5p, hsa-miR-6848-3p, hsa-miR-6848-5p, hsa-miR-6849-3p, hsa-miR-6851-5p, hsa-miR-6852-3p, hsa-miR-6853-3p, hsa-miR-6854-5p, hsa-miR-6855-5p, hsa-miR-6856-5p, hsa-miR-6857-5p, hsa-miR-6858-3p, hsa-miR-6859-5p,
hsa-miR-6860, hsa-miR-6861-5p, hsa-miR-6862-3p, hsa-miR-6863, hsa-miR-6864-3p, hsa-miR-6865-3p, hsa-miR-6865-5p, hsa-miR-6867-3p, hsa-miR-6867-5p, hsa-miR-6868-3p, hsa-miR-6868-5p, hsa-miR-6870-3p, hsa-miR-6870-5p, hsa-miR-6872-3p, hsa-miR-6873-5p, hsa-miR-6875-3p, hsa-miR-6875-5p, hsa-miR-6876-5p, hsa-miR-6877-5p, hsa-miR-6878-3p, hsa-miR-6879-3p, hsa-miR-6879-5p, hsa-miR-6880-5p, hsa-miR-6881-3p, hsa-miR-6882-5p,
hsa-miR-6883-5p, hsa-miR-6884-3p, hsa-miR-6884-5p, hsa-miR-6885-3p, hsa-miR-6887-3p, hsa-miR-6889-5p, hsa-miR-6890-3p, hsa-miR-6891-5p, hsa-miR-6893-3p, hsa-miR-6893-5p, hsa-miR-6894-5p, hsa-miR-6895-3p, hsa-miR-6895-5p, hsa-miR-7-5p, hsa-miR-708-3p, hsa-miR-708-5p, hsa-miR-7106-5p, hsa-miR-7107-3p, hsa-miR-7107-5p, hsa-miR-7110-5p, hsa-miR-7111-3p, hsa-miR-7111-5p, hsa-miR-7112-3p, hsa-miR-7114-3p, hsa-miR-7114-5p,
hsa-miR-7150, hsa-miR-7153-3p, hsa-miR-7153-5p, hsa-miR-7154-3p, hsa-miR-7154-5p, hsa-miR-7156-3p, hsa-miR-7157-5p, hsa-miR-7158-3p, hsa-miR-7159-3p, hsa-miR-7160-5p, hsa-miR-7161-5p, hsa-miR-7162-3p, hsa-miR-718, hsa-miR-744-3p, hsa-miR-744-5p, hsa-miR-759, hsa-miR-761, hsa-miR-764, hsa-miR-765, hsa-miR-766-3p, hsa-miR-766-5p, hsa-miR-767-5p, hsa-miR-769-3p, hsa-miR-769-5p, hsa-miR-770-5p,
hsa-miR-7703, hsa-miR-7843-5p, hsa-miR-7845-5p, hsa-miR-7847-3p, hsa-miR-7853-5p, hsa-miR-7854-3p, hsa-miR-7856-5p, hsa-miR-7974, hsa-miR-7977, hsa-miR-8052, hsa-miR-8055, hsa-miR-8057, hsa-miR-8059, hsa-miR-8060, hsa-miR-8062, hsa-miR-8063, hsa-miR-8064, hsa-miR-8065, hsa-miR-8066, hsa-miR-8067, hsa-miR-8068, hsa-miR-8069, hsa-miR-8070, hsa-miR-8078, hsa-miR-8081,
hsa-miR-8085, hsa-miR-8087, hsa-miR-8485, hsa-miR-873-3p, hsa-miR-873-5p, hsa-miR-874-3p, hsa-miR-874-5p, hsa-miR-875-3p, hsa-miR-875-5p, hsa-miR-876-3p, hsa-miR-876-5p, hsa-miR-877-3p, hsa-miR-877-5p, hsa-miR-887-5p, hsa-miR-891a-3p, hsa-miR-892c-3p, hsa-miR-9-5p, hsa-miR-920, hsa-miR-922, hsa-miR-92a-1-5p, hsa-miR-92a-2-5p, hsa-miR-92a-3p, hsa-miR-92b-3p, hsa-miR-93-3p, hsa-miR-93-5p,
hsa-miR-934, hsa-miR-935, hsa-miR-936, hsa-miR-937-5p, hsa-miR-939-3p, hsa-miR-939-5p, hsa-miR-940, hsa-miR-942-3p, hsa-miR-942-5p, hsa-miR-9500, hsa-miR-96-3p, hsa-miR-96-5p, hsa-miR-98-3p, hsa-miR-98-5p, hsa-miR-99a-5p
